# Pif1B (PFTAIRE-interacting factor 1B)

Organism: Drosophila melanogaster
Source: TFLink, small- and large-scale evidence

Targets (41):
alc, Arl1, BcDNA.GH06717, brm, brwl, CG1275, CG12998, CG13016, CG13018, CG18428, CG18428-RA, CG18549, CG2930, CG32772, CG42394, CG44286, CG5535, CG7369, CG7849, CG8788, CHMP2B, dnc, eIF4EHP, Elp5, Gcn5,
Glyp, Glys, Hexo2, Hsp27, l(2)k09848, l(3)04053, Mal-A5, MFS18, MYPT-75D, org-1, pigs, RapGAP1, Tcs5, Tina-1, ver, yin
